Organism: Homo sapiens
Source: ChEA3 tissue library, osteoblast
Content: genes co-expressed with the factor in samples of this tissue

Co-expressed genes (300):
ZNF35, HEATR3, SHLD2, WDR75, ABHD17B, STK26, ZBTB6, RNGTT, ABCE1, C5orf22, CDC42, ZDHHC13, KPNA1, MIER3, JADE3, CUL2, COPB1, G3BP2, NCBP1, WRN, POLR1F, MORF4L2, C3orf38, WDR36, NOL10,
TDG, IPO5, CHUK, RPRD1A, SRPK1, SPRTN, STARD4, GTF3C4, TRIM37, KIF2A, SRP72, PLEKHF2, MB21D2, METAP1, DYNC1I2, DDX20, NMD3, CDC42SE2, MAGED2, PABPC4L, LRRC7, WDCP, ACTG2, SMARCA1, OGFOD1,
MRPS31P4, TAF2, DIMT1, NSFP1, PLS3, NAF1, TTC27, AL022067.1, ACTR3, NHEJ1, TEX15, CFL2, SHQ1, ZNF24, DHX57, SPOP, TOMM70, EXOC6, RANBP6, ACSL4, ABRAXAS2, NANP, CTD-2514C3.1, RNF182, PSMD5,
MAP3K1, MCU, ACOX3, URB2, TBCE, MED20, PPP4R1, POLR1B, ZBTB33, UBR1, CTPS2, WDR3, ASIC1, ANKRD49, NAA15, NKRF, LARS2, DDX21, CASZ1, NARS2, LARP4, PDCL, ARHGAP42, DYNC1LI1, TADA1,
MCPH1, MORF4L1, TTC5, GLCE, STAU2, USP13, PRPF40A, PSMD1, SRP54, MTMR2, AQR, SINHCAF, WNK3, SACS, GEMIN5, LAPTM4B, SLC24A3, FAM169A, OBI1, CNOT11, AGK, RASGRP1, PHF6, NREP, DDX52,
IFIT5, TRIM34, MCTS2, C9orf72, GDI2, ACTR5, CDC23, SDAD1, LRPPRC, MTMR6, ZNF518B, SLMAP, ACTG1, ZNF649, TRMT10A, CAMK2G, ATL2, DNM1L, FH, ZNF77, NRAS, ILK, MYH9, MAPK6, CAPRIN1,
SNX6, ARPP19, NFXL1, PSME4, CCDC117, CAPZA1, LSG1, DDX31, C5orf24, LASP1, XPO5, ZNF551, FASTKD5, PRKAR2A, ZBTB18, SNX4, LSM11, ACTR1A, ACTR8, MSL3, G3BP1, MTNAP1, RDH11, DIAPH3, RPAP3,
VPS35, LGALSL, CDC27, ALG8, GNA12, RP1-95L4.4, ZBTB5, GNL3, SLFN12, MAPRE1, ANXA6, ARMC1, SEC23A, PAQR3, PCDH1, USPL1, OTUD6B, BLMH, COIL, MTREX, NBN, FRMD4A, DHX9, GTF3C3, TIPRL,
NONO, FBXW11, SLC25A13, PLCB2, EPPK1, PRORP, TRAF6, NUP160, SLC25A15, FASTKD3, HBS1L, OPA1, GART, ATP11C, BZW2, API5, PARG, TAF5L, RAB9B, COPA, PANK3, RP11-501C14.7, MTFR1, KIT, ITCH,
AGTPBP1, NUP133, RP11-413E6.11, NOC3L, TGS1, MCAM, CASP7, GCNT4, RBM27, TMSB4X, SHLD3, INTS14, CDC73, OSBPL11, AHCTF1, HEATR1, PUS7, AC013461.1, PWP1, EIF4E2, CCNJ, LYPLA1, MKRN2, BCLAF1, DARS2,
LTN1, TSN, AP3M1, SIRAL1, IREB2, WDR1, PSME3, LYSMD3, TRAM1L1, HNRNPK, RARB, ZNF22, SSR3, PITPNB, BTBD3, B3GNT2, XPO4, NRARP, CCDC50, FASTKD2, VCP, ARSJ, RAP1GDS1, POSTN, PRKAA1,
ZW10, TRIM32, SMIM13, TP53BP2, MFAP3, NUP153, AAGAB, CNOT2, ZNF711, C1orf74, SMC6, TMPOP2, NSF, AFG3L2, KANSL2, TOPORS, SELENOI, FBXL5, CNN1, XRCC5, FAR2, PPP1R8, TRIM5, GFM1, ZNF416

Transcription factor: HDX (highly divergent homeobox)
